Trichormus azollae: curated Gene Ontology annotations
Source: UniProt-GOA
Evidence codes: ISS sequence or structural similarity

cysteine desulfurase activity (molecular function, GO:0031071)
- nifS (Cysteine desulfurase): enables, ISS
